# MP:0005498 hyporesponsive to tactile stimuli

Organism: Mus musculus
Source: Enrichr library MGI Mammalian Phenotype 2017
Set type: genes associated with a phenotype

Genes (39):
Adcy1, Asic3, Bambi, Bbs2, Bbs4, Cacna1a, Cacna1b, Cckbr, Clp1, Cpe, Drgx, Erbin, Esr1, Esr2, Flnc, Gabbr1, Kcnip3, Kif1a, Lpar5, Madd, Mgll, Mrgprd, Ndufs4, Pcsk2, Prokr1,
Prx, Rab18, Spp1, Shank3, Slc12a5, Slc5a7, Slc6a9, Sod1, Stoml3, Tacr1, Tlr4, Trpa1, Tsc1, Tshz3
